disheveled coat
Mus musculus, Mouse Genome Informatics, Mammalian Phenotype annotations of single-gene genotypes

coat that looks generally unkempt

Identifier: MP:0001511
Synonyms: disheveled appearance of the fur; ragged coat
Parent terms: is a abnormal coat appearance

Genes whose perturbation gives this phenotype (58):
- Nfkb2 (nuclear factor of kappa light polypeptide gene enhancer in B cells 2, p49/p100): Nfkb2<tm1Brv>/Nfkb2<tm1Brv> PMID:9314550
- Jam3 (junction adhesion molecule 3): Jam3<tm1Rha>/Jam3<tm1Rha> PMID:23029139
- Zbtb20 (zinc finger and BTB domain containing 20): Zbtb20<tm1Stoy>/Zbtb20<tm1Stoy> PMID:22689450
- Naglu (alpha-N-acetylglucosaminidase (Sanfilippo disease IIIB)): Naglu<tm1Efn>/Naglu<tm1Efn> PMID:10588735
- Dsp (desmoplakin): Dsp<rul>/Dsp<rul> PMID:25659760
- Cacna1a (calcium channel, voltage-dependent, P/Q type, alpha 1A subunit): Cacna1a<tm3Hzo>/Cacna1a<tm3Hzo> PMID:18687887
- Relb (Relb proto-oncogene, NFKB subunit): Relb<tm1Brv>/Relb<tm1Brv> PMID:7834753
- Nsdhl (NAD(P) dependent steroid dehydrogenase-like): Nsdhl<Bpa-1H>/Nsdhl<+> PMID:4588955
- Elovl3 (ELOVL fatty acid elongase 3): Elovl3<burf>/Elovl3<burf>
- Rgsc441: Rgsc441/Rgsc441<+>
- Skc2: Skc2/Skc2<+>
- Aprt (adenine phosphoribosyl transferase): Aprt<tm1Jat>/Aprt<tm1Jat> PMID:8643571
- Krt33a (keratin 33A): Krt33a<Plsh-3Btlr>/Krt33a<+>
- jb (juvenile bare): jb/jb
- Drd1 (dopamine receptor D1): Drd1<tm1Jcd>/Drd1<tm1Jcd> PMID:7809078
- Aft (abnormal feet and tail): Aft/Aft<+> PMID:12514744
- Ift88 (intraflagellar transport 88): Ift88<Tg737Rpw>/Ift88<Tg737Rpw> PMID:8191288
- Snap25 (synaptosomal-associated protein 25): Snap25<tm2Mcw>/Snap25<tm2Mcw> PMID:15470145
- Sgsh (N-sulfoglucosamine sulfohydrolase (sulfamidase)): Sgsh<mps3a>/Sgsh<mps3a> PMID:10561464
- soc (soft coat): soc/soc
- Dsc1 (desmocollin 1): Dsc1<tm1Dga>/Dsc1<tm1Dga> PMID:11714727
- Nsun2 (NOL1/NOP2/Sun domain family member 2): Nsun2<tm1a(EUCOMM)Wtsi>/Nsun2<tm1a(EUCOMM)Wtsi> PMID:25340873
- Prss8 (serine protease 8 (prostasin)): Prss8<fr>/Prss8<fr>
- Ctsc (cathepsin C): Ctsc<tm1Dgen>/Ctsc<tm1Dgen>
- Tgfb1 (transforming growth factor, beta 1): Tgfb1<tm1N>/Tgfb1<tm1N> PMID:8421714; Tgfb1<tm1Doe>/Tgfb1<tm1Doe> PMID:1436033
- Sack1h (scaffolding CK1 anchoring protein H): Fam83h<tm1.1Jpsi>/Fam83h<tm1.1Jpsi> PMID:26788537
- Atp7b (ATPase, copper transporting, beta polypeptide): Atp7b<tx>/Atp7b<tx> PMID:6863890
- Mpzl3 (myelin protein zero-like 3): Mpzl3<rc>/Mpzl3<rc> PMID:12514744; Mpzl3<ruf>/Mpzl3<ruf>; Mpzl3<tm1(KOMP)Mbp>/Mpzl3<tm1(KOMP)Mbp> PMID:24531688; 1 more
- Lrig1 (leucine-rich repeats and immunoglobulin-like domains 1): Lrig1<tm1a(EUCOMM)Wtsi>/Lrig1<tm1a(EUCOMM)Wtsi> PMID:25340873
- Cftr (CF transmembrane conductance regulator): Cftr<tm1.1Sdw>/Cftr<tm1.1Sdw> PMID:35392567
- Egfr (epidermal growth factor receptor): Egfr<m2Btlr>/Egfr<m2Btlr>
- Reln (reelin): Reln<rl>/Reln<rl> PMID:24539699
- Tgfa (transforming growth factor alpha): Tgfa<tm1Unc>/Tgfa<tm1Unc> PMID:8477445
- Ctsa (cathepsin A): Ctsa<tm1Adz>/Ctsa<tm1Adz> PMID:7590240
- Atp8a2 (ATPase, aminophospholipid transporter-like, class I, type 8A, member 2): Atp8a2<wl-vmd>/Atp8a2<wl-vmd> PMID:1634998
- Aga (aspartylglucosaminidase): Aga<tm1Vk>/Aga<tm1Vk> PMID:9777961
- wam (whiskers amiss): wam/wam PMID:10754100
- Barx2 (BarH-like homeobox 2): Barx2<tm1Rsd>/Barx2<tm1Rsd> PMID:15728386
- Fgf7 (fibroblast growth factor 7): Fgf7<tm1Efu>/Fgf7<tm1Efu> PMID:8566750
- Mecp2 (methyl CpG binding protein 2): Mecp2<tm1Hzo>/Y PMID:12160743; Mecp2<tm1Pplt>/Y PMID:16467389; Mecp2<tm1.1Bird>/Y PMID:23452848
- Chd2 (chromodomain helicase DNA binding protein 2): Chd2<Gt(RRBO46)Byg>/Chd2<+> PMID:16810678
- Sox18 (SRY (sex determining region Y)-box 18): Sox18<Ragl>/Sox18<+> PMID:12748961
- Tbk1 (TANK-binding kinase 1): Tbk1<tm1.1Lex>/Tbk1<tm1.1Lex> PMID:20651301
- Ve (velvet coat): Ve/Ve<+>
- Lmna (lamin A): Lmna<tm3Stw>/Lmna<tm3Stw> PMID:15972724
- Pzp2 (PZP alpha-2-macroglobulin like 2): Pzp<tm1Vln>/Pzp<tm1Vln> PMID:7544347
- Lpin1 (lipin 1): Lpin1<fld>/Lpin1<fld> PMID:2050689
- Aars1 (alanyl-tRNA synthetase 1): Aars1<sti>/Aars1<sti> PMID:16906134
- slck: slck/slck
- Tpp2 (tripeptidyl peptidase II): Tpp2<tm1.1Gnie>/Tpp2<tm1.1Gnie> PMID:18362329
- Gulo (gulonolactone (L-) oxidase): Gulo<sfx>/Gulo<sfx> PMID:11062347
- nad: nad/nad PMID:16542671
- Mapt (microtubule-associated protein tau): Mapt<tm1(Mecp2)Jae>/Mapt<tm1(Mecp2)Jae> PMID:15069197
- Pkp3 (plakophilin 3): Pkp3<tm1.1Fvr>/Pkp3<tm1.1Fvr> PMID:18079750
- Lactb2 (lactamase, beta 2): Lactb2<Tg(Igh-Meis1)2770Amb>/Lactb2<Tg(Igh-Meis1)2770Amb> PMID:12374767
- Scr (scruffy): Scr/Scr<+>; Scr/Scr
- Mrpl3 (mitochondrial ribosomal protein L3): Mrpl3<dcr>/Mrpl3<dcr> PMID:21217823
- Idua (iduronidase, alpha-L): Idua<tm1Clk>/Idua<tm1Clk> PMID:9660052
